# mesenteric vascular occlusion

Organism: Rattus norvegicus
Source: Alliance of Genome Resources disease annotations
Evidence codes: IDA direct assay; IMP mutant phenotype

Obstruction of the flow in the SPLANCHNIC CIRCULATION by ATHEROSCLEROSIS; EMBOLISM; THROMBOSIS; STENOSIS; TRAUMA; and compression or intrinsic pressure from adjacent tumors. Rare causes are drugs, intestinal parasites, and vascular immunoinflammatory diseases such as PERIARTERITIS NODOSA and THROMBOANGIITIS OBLITERANS. (From Juergens et al., Peripheral Vascular Diseases, 5th ed, pp295-6)

Associated genes (2):
- Icam1 (intercellular adhesion molecule 1): implicated, IMP PMID:7858885
- Trem1 (triggering receptor expressed on myeloid cells 1): implicated, IDA PMID:18091551

Identifier: DOID:13252
Synonyms: mesenteric vascular occlusions
Parent terms: is a peripheral vascular disease; is a intestinal disease; is a Peritoneal Diseases; is a Arterial Occlusive Diseases
